Gene set: med12
Species: Homo sapiens
Database: Harmonizome dataset GeneRIF Biological Term Annotations
Description: mediator complex subunit 12. The initiation of transcription is controlled in part by a large protein assembly known as the preinitiation complex. A component of this preinitiation complex is a 1.2 MDa protein aggregate called Mediator. This Mediator component binds with a CDK8 subcomplex which contains the protein encoded by this gene, mediator complex subunit 12 (MED12), along with MED13, CDK8 kinase, and cyclin C. The CDK8 subcomplex modulates Mediator-polymerase II interactions and thereby regulates transcription initiation and reinitation rates. The MED12 protein is essential for activating CDK8 kinase. Defects in this gene cause X-linked Opitz-Kaveggia syndrome, also known as FG syndrome, and Lujan-Fryns syndrome. [provided by RefSeq, Aug 2009] (NCBI Entrez Gene Database, 9968)
Set type: biological term
Association: gene-biological term associations from literature-supported statements describing functions of genes
Measurement: association by literature curation

Genes (7):
MED12, CTNNB1, WNT1, CDK8, APP, TGFBR2, MED13
